# GO0060662 salivary gland cavitation

Organism: Homo sapiens
Source: miEAA, miRWalk GO mature

microRNAs (13):
hsa-miR-30a-5p, hsa-miR-30c-5p, hsa-miR-25-3p, hsa-miR-138-5p, hsa-miR-26b-5p, hsa-miR-34a-5p, hsa-let-7f-5p, hsa-miR-375-3p, hsa-miR-7-5p, hsa-miR-335-5p, hsa-miR-9-5p, hsa-miR-155-5p, hsa-miR-193b-3p
